RNA lariat debranching enzyme activator activity
Xenopus tropicalis, Gene Ontology annotations

Binds to and increases the activity of an RNA lariat debranching enzyme.

Identifier: GO:0061632
Parent terms: is a ribonuclease activator activity
Aspect: molecular function
Evidence codes: IBA biological aspect of ancestor

Genes annotated directly (1):
- cwf19l1 (CWF19 like cell cycle control factor 1): enables, IBA
